Gene list: Decreased Gonadotroph Cell Number MP:0008335
Species: Mus musculus
Database: Enrichr library MGI Mammalian Phenotype Level 4 2024
Set type: genes associated with a phenotype
Resource: http://www.informatics.jax.org/

Genes (10):
Lhx3, Irs2, Otx2, Pitx1, Nr5a1, Drd2, Smpd3, Wnt4, Lhx4, Nsmf
